Organism: Homo sapiens
Source: DisGeNET, all sources
Class: Disease or Syndrome

Score 0.3 or more (1):
- RAPGEF3 (Rap guanine nucleotide exchange factor 3)

Score below 0.1, mostly text-mined (21):
ALPI ALPP ANG APRT CD47 CRP CS FGFR1 IAPP MFAP1 MT-CO2 PTGS2 CCL5 SPP1 TLR4 ARHGEF2 DKK1 SLC2A4RG CFHR5 MAGT1 MTCO2P12

Disease: Rickettsia Infections
UMLS: C0035585
